# PMC6195654 F10

Organism: Homo sapiens
Source: Enrichr library PFOCR Pathways 2023
Set type: genes read from a pathway figure of a published paper
Resource: https://pfocr.wikipathways.org/

Genes (27):
- FAS (Fas cell surface death receptor)
- CCL21D
- CCL21B
- GM10591
- EGFR (epidermal growth factor receptor)
- BAX (BCL2 associated X, apoptosis regulator)
- MMP2 (matrix metallopeptidase 2)
- IGFBP3 (insulin like growth factor binding protein 3)
- CCN2 (cellular communication network factor 2)
- COL1A1 (collagen type I alpha 1 chain)
- ACTA2 (actin alpha 2, smooth muscle)
- FGF2 (fibroblast growth factor 2)
- PDGFB (platelet derived growth factor subunit B)
- SMAD2 (SMAD family member 2)
- AGT (angiotensinogen)
- IL4 (interleukin 4)
- IFNG (interferon gamma)
- CCL21 (C-C motif chemokine ligand 21)
- EGF (epidermal growth factor)
- SMAD4 (SMAD family member 4)
- CSF1 (colony stimulating factor 1)
- GM13304
- CCL21A
- TNF (tumor necrosis factor)
- RARB (retinoic acid receptor beta)
- CXCL9 (C-X-C motif chemokine ligand 9)
- HGF (hepatocyte growth factor)

Study: PMC6195654
